# E2F6 (E2F transcription factor 6)

Organism: Homo sapiens
Source: ChEA3 tissue library, fibroblast
Content: genes co-expressed with the factor in samples of this tissue

Co-expressed genes (300):
TMEM14DP, DNAAF8, RP11-771F20.1, RP11-434D12.1, SMARCE1P1, SPDYE21, RP3-342P20.2, HMGB1P45, RALBP1, SPRYD3, RP11-465N4.2, LENG9, KBTBD12, AOC4P, RP11-305B6.1, RP11-546B8.5, TIMM8B, NCBP3, COL27A1, RCVRN, RP11-3D23.1, EFHC2, HDDC2, FGF9, RP11-701I24.1,
RPL21P112, RP11-151F5.2, GSTT4, PHKG1, GSTM4, TMEM14B, MTND1P15, DAZAP1, CTD-2290C23.2, PROSER2, CTRL, NPM1P33, RABGGTA, SLC11A1, LRRC58, YBX1P1, HOXA5, SRP54-AS1, ZNF497, RP11-401E5.2, RP11-464D20.2, DNAH9, ST8SIA3, EID2, ANP32B,
LRRC3, TKFC, AC074019.2, AC006335.11, CTC-329H14.1, GNB1L, HSPA8P7, F2RL3, FAM222B, EIF5P1, NPM1P39, WBP4, C3orf62, TCEAL4, RP5-994D16.12, MAP1S, BCL2L13, MTF2, GAPDHP72, RP11-162A23.5, RBM41, CHRNE, SLC7A9, RNF214, HSD17B13,
GTF2IRD1, MICOS10, PTMA, AC008132.13, CTD-2192J16.22, ZNF446, YBX1P10, CFL1, COX5A, ASNSD1, CTC-479C5.12, MRE11, COMMD10, TBC1D3I, AS3MT, HOXB5, FUT1, CHCHD7, TREH, DGCR5, ZNF490, CD40LG, RPS6P20, RP11-347C12.3, POLR2F,
RP11-367E12.4, RP11-529H20.3, DDX50, SLC8B1, RPS27A, BOLA2, ZFHX4, CINP, GGACT, EIF5AP2, RAB4B, TIMM22, PDCD2, ANKMY1, TBC1D2, RP2, MLIP, ZCRB1, RP11-475C16.1, MIF4GD, SNAPC1, MALSU1, PIGH, SUCLG1, PEX2,
ZNF675, ATP1B3, RPL36A-HNRNPH2, DYNC1LI1, TRMT112, PGAM1, CENPH, ATG10, FUT8, EIF5, SNRPG, RAX2, MRRF, AGBL2, PA2G4, GTF2F2, ST13P5, SRP68, TSGA13, SPOP, FRA10AC1, CYP2B6, CPB1, CMAS, ARPC5L,
GOLGA2P11, ARHGEF18, TMEM184A, NDUFAF3, HMBS, PTGR1, LLPH, PLEKHG3, VAPA, RP13-130D24.1, NDUFA1, MRO, PSMF1, ELF5, ZNF442, TMEM266, NDUFB2, EMG1, TBXAS1, RBM43, CLDN16, SERP1, EME1, UBXN11, RP11-617J18.1,
CIMIP2A, CMTM7, VPS13D, COX19, MRPS18A, UQCC2, LAMTOR4, RP11-80H18.3, ARL5A, POP4, PGK1, TXNL1, TIMM9, MYO19, TCP1, TAF13, MRPL47, UBE2D2, KCNA4, ELOC, ISG20L2, RP11-345J4.5, FAHD2CP, RAC1, ATP5MG,
TMEM160, CCDC107, NDUFC2, RUNDC1, MRFAP1, FSAF1, CUL5, EIF3J, TSLIG3C, HOMEZ, RPL21P131, COMMD3, CNPY2, SRPK2, MRPL51, GTF2A2, PSMC2, RP11-208P4.1, TMEM70, PAQR7, TYW3, MMP24, EIF5B, NDUFAF2, ATP5MK,
MRPS25, PTCD1, NME2, STK10, PLD4, TSPAN19, CCDC59, GPHRA, THOC7, RP11-111H13.1, BEX3, CCDC43, GLRX3, PTENP1, SPRYD7, SIGLEC8, CCDC90B, CNIH1, FAM161B, TP53RK, TMEM11, SNU13, RUFY2, SRP72P2, PSMG4,
CIB1, HMGN1, TAF10, ATP6V0E1, DDTL, ACTG1P17, UBL5, EIF1, ARMC10, GLRX2, CHCHD1, MRPL52, RPUSD3, CMTM6, JPT1, LPP, GCSH, MARCHF5, NSMCE2, MXD3, UBE2D3, RMND5B, CNTD1, FAM110A, MIEF1,
PDAP1, HSBP1, MRPS16, RPL35A, POTEI, STRC, EIF2S2, ACADM, ACTG1P14, EEF1E1, ZIK1, LRTOMT, SMNDC1, RABEPK, CASP6, PIPSL, TMEM258, RAD9A, GTF3C6, NEMF, ZNF816, NOL7, RPS28, ZNF394, ACP6
